GO term: RecQ family helicase-topoisomerase III complex
Species: Arabidopsis thaliana
Database: Gene Ontology annotations
Description: A complex containing a RecQ family helicase and a topoisomerase III homologue (a member of the topoisomerase type IA subfamily); may also include one or more additional proteins; conserved from E. coli to human.
Identifier: GO:0031422
Synonyms: RecQ helicase-Topo III complex
Parent terms: is a DNA helicase complex; part of chromosome
Aspect: cellular component
Evidence codes: IBA biological aspect of ancestor

Genes annotated directly (2):
- RMI1 (recQ-mediated instability protein (DUF1767)): part of, IBA
- TOP3A (topoisomerase 3alpha): part of, IBA
